# TCEAL1

Organism: Homo sapiens
Source: Enrichr library BioPlex 2017
Set type: proteins that physically interact with the named protein or belong to its complex
Resource: http://bioplex.hms.harvard.edu/

Genes (29):
CDCA2, STAT3, TRIM25, ZUP1, CHEK1, POGK, IFT43, USP4, USP11, ZNF703, HAUS7, KDM3A, UHRF1, TRUB1, FAF1, PTPN11, ZKSCAN4, EYA3, SASS6, SCNM1, C9orf40, TDP2, HOXB9, USP7, DTL,
WDR4, PHF7, UBE2Q1, UROS
